# PMC9088131-13073 2022 1051 MOESM2 ESM.xlsx-Dura Fibro PC-GO BP Regulation Of Cell Population Proliferation Ex CD55 HMOX1 FOSL1 Regulation Of DNA Binding Ex LIF NME1 TXN FOSL1

Organism: Homo sapiens
Source: Enrichr library Rummagene transcription factors
Set type: gene sets mined from supplementary tables of open-access papers
Resource: https://rummagene.com/

Genes (44):
TXN NME1 MFSD2A PGM3 IRAK2 HMOX1 FTH1 LIF S100A16 TWIST1 SLC7A2 CD55 GAS1 NOP16 GPAT3 CCDC80 PGD CD93 ITGA2 TNFAIP6 TNFRSF12A GCLM EBNA1BP2 FOSL1 CCND1
CXCL3 TOMM40 OSGIN1 SAT1 CXCL2 TRAF1 CYP1B1 TXNRD1 PSAT1 TLCD3A SRM SERPINE2 HMGA1 PTP4A1 SLC9B2 CXCL1 CTNNAL1 AGPAT5 IL6

Study: PMC9088131
